Organism: Rattus norvegicus
Source: DrugCentral

Targets (17):
- Cckar (cholecystokinin A receptor): pIC50 4.41; gpcr
- Gabra1 (gamma-aminobutyric acid type A receptor subunit alpha 1): pKi 9.1; ion channel
- Gabra2 (gamma-aminobutyric acid type A receptor subunit alpha 2): pKi 9.1; ion channel
- Gabra3 (gamma-aminobutyric acid type A receptor subunit alpha 3): pKi 9.1; ion channel
- Gabra4 (gamma-aminobutyric acid type A receptor subunit alpha 4): pKi 9.1; ion channel
- Gabra5 (gamma-aminobutyric acid type A receptor subunit alpha 5): pKi 9.1; ion channel
- Gabra6 (gamma-aminobutyric acid type A receptor subunit alpha6): pKi 9.1; ion channel
- Gabrb1 (gamma-aminobutyric acid type A receptor subunit beta1): pKi 9.1; ion channel
- Gabrb2 (gamma-aminobutyric acid type A receptor subunit beta 2): pKi 9.1; ion channel
- Gabrb3 (gamma-aminobutyric acid type A receptor subunit beta 3): pKi 9.1; ion channel
- Gabrd (gamma-aminobutyric acid type A receptor subunit delta): pKi 9.1; ion channel
- Gabre (gamma-aminobutyric acid type A receptor subunit epsilon): pKi 9.1; ion channel
- Gabrg1 (gamma-aminobutyric acid type A receptor subunit gamma 1): pKi 9.1; ion channel
- Gabrg2 (gamma-aminobutyric acid type A receptor subunit gamma 2): pKi 9.1; ion channel
- Gabrg3 (gamma-aminobutyric acid type A receptor subunit gamma 3): pKi 9.1; ion channel
- Gabrp (gamma-aminobutyric acid type A receptor subunit pi): pKi 9.1; ion channel
- Gabrq (gamma-aminobutyric acid type A receptor subunit theta): pKi 9.1; ion channel

Compound: triazolam
